TREML2 (Homo sapiens): relations recorded in curated interaction databases

TREML2 interacts with ACVR2A (BioGRID) [PMID 33961781]; ALG11 (BioGRID) [PMID 26186194]; ATP2A3 (IntAct/BioGRID) [PMID 26186194, 28514442, 33961781]; AXL (BioGRID) [PMID 33961781]; CAMK1D (BioGRID) [PMID 33961781]; CYP51A1 (BioGRID) [PMID 26186194, 33961781]; DHRS7 (IntAct/BioGRID) [PMID 26186194, 28514442, 33961781]; DNM1L (BioGRID) [PMID 33961781]; EPHX1 (BioGRID) [PMID 26186194]; ESYT1 (BioGRID) [PMID 26186194, 33961781]; HARS2 (BioGRID) [PMID 33961781]; KCNN4 (BioGRID) [PMID 33961781]; LETM1 (BioGRID) [PMID 33961781]; OSMR (BioGRID) [PMID 33961781]; PDZD8 (IntAct/BioGRID) [PMID 26186194, 28514442, 33961781]; RAB6A (BioGRID) [PMID 26186194]; RDH11 (BioGRID) [PMID 33961781]; RETSAT (BioGRID) [PMID 26186194, 33961781]; RHBDF2 (BioGRID) [PMID 33961781]; SLC12A7 (BioGRID) [PMID 33961781]; SNX2 (IntAct/BioGRID) [PMID 26186194, 28514442, 33961781]; SNX6 (IntAct/BioGRID) [PMID 26186194, 28514442, 33961781]; SQLE (IntAct/BioGRID) [PMID 26186194, 28514442]; UPK3BL1 (BioGRID) [PMID 26186194]; ZBTB1 (IntAct/BioGRID) [PMID 26186194, 28514442, 33961781].